Organism: Bos taurus
Source: Gene Ontology annotations
Aspect: biological process
Evidence codes: IBA biological aspect of ancestor; IEA electronic annotation; ISS sequence or structural similarity

Genes annotated directly (2):
- THPO (thrombopoietin): involved in, IBA; IEA
- CIB1 (calcium and integrin binding 1): involved in, ISS

Genes annotated directly: involved in, IEA (4):
JAK2 SH2B3 RBM15 MPL

GO term: thrombopoietin-mediated signaling pathway
The series of molecular signals initiated by thrombopoietin binding to its receptor on the surface of a target cell, and ending with the regulation of a downstream cellular process, e.g. transcription.
Identifier: GO:0038163
Synonyms: THPO signaling pathway; THPO/MPL signaling pathway; thrombopoietin receptor signaling pathway
Parent terms: is a chemokine-mediated signaling pathway
